Gene set: Biofilm
Species: Homo sapiens
Database: Enrichr library Jensen TISSUES
Set type: genes or proteins expressed in a tissue or cell type
Resource: http://tissues.jensenlab.org/

Genes (42):
- LCE6A (late cornified envelope 6A)
- COPB1 (coat protein complex I subunit beta 1)
- CAMP (cathelicidin antimicrobial peptide)
- CLPP (caseinolytic mitochondrial matrix peptidase proteolytic subunit)
- TLR2 (toll like receptor 2)
- GPI (glucose-6-phosphate isomerase)
- CDR1 (cerebellar degeneration related 1)
- SERTAD3 (SERTA domain containing 3)
- METTL5 (methyltransferase 5, N6-adenosine)
- RNASE7 (ribonuclease A family member 7)
- UGDH (UDP-glucose 6-dehydrogenase)
- SMOX (spermine oxidase)
- SNCA (synuclein alpha)
- TM2D2 (TM2 domain containing 2)
- TJAP1 (tight junction associated protein 1)
- DEFB103B (defensin beta 103B)
- SERPINF2 (serpin family F member 2)
- PPP3CA (protein phosphatase 3 catalytic subunit alpha)
- DEFB103A (defensin beta 103A)
- TNF (tumor necrosis factor)
- PTPN13 (protein tyrosine phosphatase non-receptor type 13)
- DLL1 (delta like canonical Notch ligand 1)
- TAS2R38 (taste 2 receptor member 38)
- DMBT1 (deleted in malignant brain tumors 1)
- SUMF2 (sulfatase modifying factor 2)
- BCR (BCR activator of RhoGEF and GTPase)
- JPH2 (junctophilin 2)
- IL6 (interleukin 6)
- ADSL (adenylosuccinate lyase)
- CXCL8 (C-X-C motif chemokine ligand 8)
- CLPB (ClpB family mitochondrial disaggregase)
- GFM1 (G elongation factor mitochondrial 1)
- GYPB (glycophorin B (MNS blood group))
- HSPD1 (heat shock protein family D (Hsp60) member 1)
- BPIFA1 (BPI fold containing family A member 1)
- SLC22A4 (solute carrier family 22 member 4)
- BPIFA2 (BPI fold containing family A member 2)
- DFFA (DNA fragmentation factor subunit alpha)
- MUC5B (mucin 5B, oligomeric mucus/gel-forming)
- DEFB4A (defensin beta 4A)
- MME-AS1 (MME antisense RNA 1)
- IL1B (interleukin 1 beta)
